Organism: Homo sapiens
Source: Probes & Drugs

Targets (6):
- CSNK2A1 (casein kinase 2 alpha 1): inhibitor; biochemical pActivity 5.76
- CSNK2A2 (casein kinase 2 alpha 2): inhibitor; biochemical pActivity 5.82
- CSNK2A3 (casein kinase 2 alpha 3): inhibitor; biochemical pActivity 5.76
- FECH (ferrochelatase): inhibitor; biochemical pActivity 5.71
- FLT3 (fms related receptor tyrosine kinase 3): inhibitor; biochemical pActivity 6.46
- NQO2 (N-ribosyldihydronicotinamide:quinone dehydrogenase 2): inhibitor; biochemical pActivity 5.79

Compound: RO4508334-000
